TERT-RMRP complex
Gallus gallus, Gene Ontology annotations

A ribonucleoprotein complex that has RNA-directed RNA polymerase (RdRP) activity, and is composed of telomerase reverse transcriptase (TERT) and the non-coding RNA component of mitochondrial RNA processing endoribonuclease (RMRP).

Identifier: GO:1990572
Synonyms: telomerase reverse transcriptase:RMRP RNA complex
Parent terms: is a RNA-directed RNA polymerase complex; is a ribonucleoprotein complex
Aspect: cellular component
Evidence codes: IEA electronic annotation

Genes annotated directly (1):
- TERT (telomerase reverse transcriptase): part of, IEA
